Organism: Homo sapiens
Source: miEAA, miRTarBase mature

microRNAs (10):
hsa-miR-149-5p, hsa-miR-155-3p, hsa-miR-155-5p, hsa-miR-203a-3p, hsa-miR-21-5p, hsa-miR-3685, hsa-miR-384, hsa-miR-5690, hsa-miR-6715b-3p, hsa-miR-6817-3p

microRNA set: MYD88
